myeloid cell development
Homo sapiens, Gene Ontology annotations

The process whose specific outcome is the progression of a myeloid cell over time, from its formation to the mature structure.

Identifier: GO:0061515
Parent terms: is a hemopoiesis; part of myeloid cell differentiation
Child terms with annotated genes: microglia development (3); megakaryocyte development (13); osteoclast development (4); erythrocyte development (24)
Aspect: biological process
Evidence codes: IEA electronic annotation; ISS sequence or structural similarity; NAS non-traceable author statement

Genes annotated directly (4):
- CEBPB (CCAAT enhancer binding protein beta): involved in, NAS PMID:7684005
- EVI2B (ecotropic viral integration site 2B): involved in, ISS; IEA
- MYB (MYB proto-oncogene, transcription factor): involved in, NAS PMID:7684005
- SH2B3 (SH2B adaptor protein 3): involved in, IEA

Complexes and other annotated entities (1):
- c-Myb-C/EBPbeta complex: involved in, NAS PMID:7684005

Further genes annotated to more specific terms (41):
- ATP6AP1 (ATPase H+ transporting accessory protein 1)
- PIP4K2A (phosphatidylinositol-5-phosphate 4-kinase type 2 alpha)
- MED1 (mediator complex subunit 1)
- GP9 (glycoprotein IX platelet)
- NRROS (negative regulator of reactive oxygen species)
- NEMP1 (nuclear envelope integral membrane protein 1)
- ANXA2 (annexin A2)
- LYAR (Ly1 antibody reactive)
- THPO (thrombopoietin)
- HBG1 (hemoglobin subunit gamma 1)
- GP1BB (glycoprotein Ib platelet subunit beta)
- HBB (hemoglobin subunit beta)
- VPS33B (VPS33B late endosome and lysosome associated)
- ABCB10 (ATP binding cassette subfamily B member 10)
- HBE1 (hemoglobin subunit epsilon 1)
- HBD (hemoglobin subunit delta)
- HBA1 (hemoglobin subunit alpha 1)
- MPIG6B (megakaryocyte and platelet inhibitory receptor G6b)
- NCKAP1L (NCK associated protein 1 like)
- DMTN (dematin actin binding protein)
- GP5 (glycoprotein V platelet)
- ZBTB7A (zinc finger and BTB domain containing 7A)
- FLNA (filamin A)
- BAP1 (BRCA1 associated deubiquitinase 1)
- HEATR3 (HEAT repeat containing 3)
- SLC25A40 (solute carrier family 25 member 40)
- SMIM1 (small integral membrane protein 1 (Vel blood group))
- GATA1 (GATA binding protein 1)
- KIT (KIT proto-oncogene, receptor tyrosine kinase)
- FOXP1 (forkhead box P1)
- APP (amyloid beta precursor protein)
- PLEK2 (pleckstrin 2)
- GP1BA (glycoprotein Ib platelet subunit alpha)
- ZNF385A (zinc finger protein 385A)
- P2RX5 (purinergic receptor P2X 5)
- HBM (hemoglobin subunit mu)
- HBZ (hemoglobin subunit zeta)
- TLR2 (toll like receptor 2)
- G6PD (glucose-6-phosphate dehydrogenase)
- HBQ1 (hemoglobin subunit theta 1)
- HBG2 (hemoglobin subunit gamma 2)
